Organism: Homo sapiens
Source: ChEA3 tissue library, all tissues
Content: genes co-expressed with the factor in samples of this tissue

Co-expressed genes (300):
FBXL19, U2AF2, PRRC2A, KHSRP, TRIM28, HNRNPUL1, EEF2, MTA1, ATXN2L, PTBP1, SF3A2, NEURL4, PRPF19, HNRNPL, H2AX, SENP3, SMARCD2, CENPB, TRAF7, SCAF1, AKT1, IRAK1, HCFC1, ZNF598, INTS1,
ZNF768, TAOK2, STRN4, UPF1, CAPN15, NACC1, NELFB, FKBP4, RAVER1, E2F1, HDGF, SMG5, INCENP, CHERP, PPP6R1, RNF40, LMNB2, EIF3B, ATAD3A, CLUH, BAG6, REPIN1, GNB2, CARM1, APH1A,
PTPA, TTLL12, PRR12, SLC4A2, IRF2BP1, VARS1, H1-10, ERF, PCNX3, SBF1, BTBD2, SCRIB, FBRSL1, GCN1, EIF4G1, PRKCSH, ILF3, MYBBP1A, SPINDOC, DCAF15, KDM5C, ALYREF, LONP1, GANAB, CCAR2,
HIRA, ANAPC2, POLD1, UBE2M, SETD1A, MYBL2, RPS2P5, DHX37, PPP1R9B, RAB1B, SSRP1, TCF3, DDX54, ATXN7L3, PES1, PIEZO1, AKT1S1, KLF16, CNOT3, PRPF8, LRRC45, NUP210, SLC25A10, DUS1L, UBTF,
ZNF865, MBD3, MOGS, WIZ, RAC3, GATAD2A, NUMA1, DAZAP1, CDK16, AP3D1, ZC3H7B, INO80E, INPPL1, SYMPK, RCC2, TMEM250, POM121, FBRS, RNF187, UBE2S, POLRMT, STUB1, REXO1, CIZ1, MTA2,
PCBP2, RANGAP1, GTF3C1, PKN1, TOMM40, DVL1, TMEM259, DNM2, CSNK1G2, SMPD4, SRCAP, WDR5, MCM2, LMNB1, EEF1D, NOP9, LRRC59, SART1, RUSF1, PPP1R14B, YBX1, NOC2L, CAD, SLC2A4RG, BLTP2,
SZRD1, ZNF777, SRRT, ANKRD52, SF1, ACIN1, UBA1, CDT1, THOP1, SREBF2, LRP3, PSMD3, PHRF1, CPSF1, UBQLN4, ZMYND19, SAPCD2, ZBTB12, PBX2, TAF15, ZNF787, CHTF18, SEPTIN9, SLC1A5, KIFC1,
GFER, GSK3A, PRRC2B, AHCY, LRFN4, CTDNEP1, RPS2, CERS2, STK11, MLLT1, AXIN1, SNRNP70, POLDIP2, RAB35, ZNF282, CIC, NT5DC2, ZNF316, PIK3R2, PKD1P1, IPO4, RCC1, VPS51, MEN1, KLC2,
XAB2, TNPO2, RPL23AP42, PPP5C, TRRAP, RAI1, EIF4H, BSG, GIPC1, MEPCE, PTMS, RPL8, FOXM1, USP5, POLE, SUPT5H, MAP2K2, SLC27A4, TBC1D9B, TRAP1, SEC16A, SMARCD1, EIF3C, MGAT4B, NCOR2,
SNRNP200, ENTR1, CPSF7, PLCG1, ATN1, ZNF703, FUS, MDC1, CTB-50L17.10, USF2, CLASRP, PTGES2, SRRM2, USP19, NDOR1, SF3A1, MCM3AP, NCLN, CALR, NME2, SRM, ARFGAP1, NOP53, ZNF205, SLC39A7,
CLPTM1, EPHB4, POLR2A, LARP1, PCBP1, SUPT6H, SH3GLB2, TBC1D10B, BRD2, SNRPA, NCAPD2, DVL3, KMT2B, PRMT1, RPS6KA4, MARK2, B4GALT2, AKT2, CAPNS1, TKT, GIT1, SDF4, SCAP, ESRRA, PRCC,
RPL29, RBM15B, HNRNPAB, NOP14, TSPAN17, OGFR, BAHD1, RBM42, GLYR1, TELO2, CSNK1E, FBL, RPUSD1, SAMD1, PKMYT1, FBXL6, PTPN23, TATDN2, FASN, LDB1, PFKL, TMEM129, KAT2A, SND1, MLEC

Transcription factor: MAZ (MYC associated zinc finger protein)
